Set: PMC2393790 F3
Species: Homo sapiens
Database: Enrichr library PFOCR Pathways 2023
Study: PMC2393790
Set type: genes read from a pathway figure of a published paper
Resource: https://pfocr.wikipathways.org/

Genes (10):
- ACLY (ATP citrate lyase)
- CS (citrate synthase)
- DLD (dihydrolipoamide dehydrogenase)
- DLST (dihydrolipoamide S-succinyltransferase)
- FH (fumarate hydratase)
- FLNB (filamin B)
- OGDH (oxoglutarate dehydrogenase)
- PC (pyruvate carboxylase)
- PCX
- SDHA (succinate dehydrogenase complex flavoprotein subunit A)
